# MP_ABNORMAL_FORELIMB_BUD_MORPHOLOGY

Organism: Mus musculus
Source: MSigDB 2026.2.Mm, Mammalian Phenotype Ontology

any structural anomaly of the limb bud that develops into a forelimb (usually the arm or front limb in mammalian species)

Members (11):
Aldh1a2, Cpox, Hand2, Mecom, Osr1, Rdh10, Sp8, T, Tmem132a, Vcl, Vegfa

Exact source: MP:0013164
